asymmetric cell division
Xenopus tropicalis, Gene Ontology annotations

The asymmetric division of cells to produce two daughter cells with different developmental potentials. It is of fundamental significance for the generation of cell diversity.

Identifier: GO:0008356
Synonyms: asymmetrical cell division
Parent terms: is a cell division
Aspect: biological process
Evidence codes: IEA electronic annotation

Genes annotated directly (1):
- insc (INSC, spindle orientation adaptor protein): acts upstream of or within, IEA
